neuron degeneration WBPhenotype:0000179
Caenorhabditis elegans, WormEnrichr library RNAi Phenotypes WormBase 2018

Set type: genes associated with a phenotype

Genes (9):
- clp-1 (Calpain clp-1)
- bec-1 (Beclin homolog)
- asp-4 (Aspartic protease 4)
- cup-5 (Polycystin cation channel PKD1/PKD2 domain-containing protein)
- vha-2 (V-type proton ATPase 16 kDa proteolipid subunit c 3)
- coq-1 (All trans-polyprenyl-diphosphate synthase PDSS1)
- lgg-1 (Protein lgg-1)
- let-363 (Target of rapamycin homolog)
- asp-3 (Aspartic protease 3)
